Organism: Homo sapiens
Source: Harmonizome dataset GeneRIF Biological Term Annotations
Set type: biological term
Association: gene-biological term associations from literature-supported statements describing functions of genes
Measurement: association by literature curation

Genes (9):
ADRA1A, AGER, AKT1, CYP2D6, CYP3A4, CYP3A5, HMGB1, SLC14A2, VCAM1

Set: nifedipine
A dihydropyridine that has formula C17H18N2O6. (Chemical Entities of Biological Interest Ontology, CHEBI_7565)
